Disease: hypermethioninemia with deficiency of S-adenosylhomocysteine hydrolase
Species: Xenopus laevis
Database: Alliance of Genome Resources disease annotations
Description: A hypermethioninemia characterized by autosomal recessive inheritance of psychomotor delay, severe myopathy, hypermethioninaemia and elevated serum creatine kinase levels that has material basis in compound heterozygous mutation in the AHCY gene on chromosome 20q11.
Identifier: DOID:0111039
Synonyms: AHCY-RELATED DISORDER; hypermethioninemia due to S-adenosylhomocysteine hydrolase deficiency; hypermethioninemia with S-adenosylhomocysteine hydrolase deficiency; psychomotor retardation due to S-adenosylhomocysteine hydrolase deficiency
Parent terms: is a hypermethioninemia
Evidence codes: IEA electronic annotation

Associated genes (2):
- ahcy.S (adenosylhomocysteinase S homeolog): implicated via orthology, IEA based on AHCY (Hsa)
- ahcy.L (adenosylhomocysteinase L homeolog): implicated via orthology, IEA based on AHCY (Hsa)
